thiamine pyrophosphate transmembrane transport
Rattus norvegicus, Gene Ontology annotations

The process in which thiamine pyrophosphate is transported across a membrane.

Identifier: GO:0030974
Synonyms: thiamin diphosphate transport; thiamin pyrophosphate transport; thiamine diphosphate transport; TPP transport
Parent terms: is a quaternary ammonium group transport; is a organophosphate ester transport; is a thiamine transmembrane transport
Aspect: biological process
Evidence codes: IBA biological aspect of ancestor; IEA electronic annotation; ISO sequence orthology; ISS sequence or structural similarity

Genes annotated directly (3):
- Slc25a19 (solute carrier family 25 member 19): involved in, IBA; ISO
- Slc25a19l1 (solute carrier family 25 member 19 like 1): involved in, ISO
- Slc44a4 (solute carrier family 44, member 4): involved in, ISS; IBA; IEA; ISO
